Organism: Homo sapiens
Source: miEAA, NPInter mature

microRNAs (1):
hsa-miR-221-3p

microRNA set: RACGAP1
